Organism: Homo sapiens
Source: Harmonizome dataset COSMIC Cell Line Gene CNV Profiles
Set type: cell line
Association: gene-cell line associations by copy number variation of gene across cell lines
Measurement: copy number variation by microarray

High copy number (274):
ZBED5-AS1, MIR4299, SNORA23, CYP4F35P, WEE1, ZBED5, IRAG1-AS1, SCUBE2, LYVE1, KRT8P41, AMPD3, SNORD97, SBF2-AS1, RNF141, ZNF143, MTRNR2L8, MIR5691, LOC644656, IPO7, SWAP70, CTR9, EIF4G2, LOC440028, ADM, SBF2,
PTH, METTL6, ANKRD62, MRPS25, RRAS2, MIR563, RBSN, NR2C2, GALNT18, MPPE1, SH3BP5, C18orf61, ANKRD20A5P, ANKRD28, IRAG1, BTD, FGD5-AS1, CALCA, EAF1, IMPA2, CHMP1B, BTBD10, CAPN7, SPON1, MIR4270,
CXADRP3, COL6A4P1, FAR1, HACL1, COLQ, ZNF519, SH3BP5-AS1, LMCD1, RFTN1, SRGAP3-AS3, PDE3B, OXTR, MC5R, GNAL, SETD5, FAM194C, PSMA1, COPB1, RNMT, GALNT15, OXNAD1, GRIP2, CIDEA, LHFPL4, RASSF10,
LSM3, DPH3, SLC6A6, MIR4526, TMEM43, LINC00312, MIMS1, TEAD1, CHCHD4, BMAL1, TAMM41, LMCD1-AS1, CAV3, SSUH2, SRGAP3, DAZL, THUMPD3, CCDC174, CYP2R1, XPC, FGD5, SLC6A1, CAND2, SEC13, MIR5190,
RPUSD3, RAB12, MICAL2, ARPC4-TTLL3, BRPF1, IRAK2, CPNE9, RPL32, FANCD2, TUBB6, BRK1, OGG1, TTLL3, IL17RE, IL17RC, LINC00852, HRH1, MIR885, JAGN1, CAMK1, TMEM200C, GHRL, FBLN2, MIR3976, HDAC11,
TADA3, CIDEC, SLC6A1-AS1, MTMR14, ARPC4, PRRT3-AS1, CEP76, SPIRE1, CIDECP1, SLC6A11, PRELID3A, TMEM40, PARVA, LOC401052, NAPG, PSMG2, WNT7A, VHL, AFG3L2, LINC00620, TATDN2, APCDD1, CRELD1, FGD5P1, PRRT3,
GHRLOS, FANCD2OS, NUP210, ATP2B2, EMC3, TPRXL, PTPN2, MC2R, PPP4R1, LINC00526, MKRN2, CEP192, TXNDC2, TWSG1, RAF1, LDLRAD4, RALBP1, NDUFV2, TIMP4, ANKRD12, CES1, RAB31, VAPA, TSEN2, SEH1L,
SYN2, LDLRAD4-AS1, PPARG, LINC00668, LOC100192426, LAMA1, LRRC30, COLEC12, ROCK1P1, THOC1, PTPRM, USP14, LINC00470, CETN1, DLGAP1-AS3, DLGAP1-AS4, NDC80, ENOSF1, SMCHD1, YES1, METTL4, TYMS, SCARNA16, CLUL1, CBX3P2,
ADCYAP1, DLGAP1-AS1, MYL12A, MYL12B, TGIF1, MOB3B, IFNK, C9orf72, EGOT, ITPR1, IL5RA, SUMF1, BHLHE40-AS1, ARL8B, BHLHE40, EDEM1, TRNT1, SETMAR, LRRN1, CRBN, TMEM41B, MIR4790, DENND5A, IFT74, TEK,
PLAA, CAAP1, LRRC19, REXO6P, EQTN, LOC100506422, MIR876, CNTN4, CNTN6, CNTN4-AS2, MIR3156-2, LOC644669, POTEC, CHL1, DKK3, GRM7, RAD18, ANKRD30B, MIR873, LINGO2, USP47, MIR3714, VGLL4, PLCL2, TUSC1,
PIEZO2, ATG7, LINC00606, TBC1D5, IQSEC1, EPB41L3, L3MBTL4, ZBTB14, LINC00667, AKAIN1, MIR4317, ARHGAP28, LOC727896, LPIN2, DUX4, EMILIN2, DLGAP1-AS5, MYOM1, SNORD5, DLGAP1, HLA-DRB1, HLA-DRB6, HLA-DRB5, SNORD112

Low copy number (18):
- FAM174A (family with sequence similarity 174 member A)
- LOC649330
- HNRNPCL1 (heterogeneous nuclear ribonucleoprotein C like 1)
- PRAMEF11 (PRAME family member 11)
- PRAMEF1 (PRAME family member 1)
- NF2 (NF2, moesin-ezrin-radixin like (MERLIN) tumor suppressor)
- CDH10 (cadherin 10)
- ADAMTS12 (ADAM metallopeptidase with thrombospondin type 1 motif 12)
- PRDM9 (PR/SET domain 9)
- HLA-H (major histocompatibility complex, class I, H (pseudogene))
- HLA-J (major histocompatibility complex, class I, J (pseudogene))
- OR52N5 (olfactory receptor family 52 subfamily N member 5)
- EEF1DP3 (eukaryotic translation elongation factor 1 delta pseudogene 3)
- PSG4 (pregnancy specific beta-1-glycoprotein 4)
- HCG4B (HLA complex group 4B)
- LOC284344 (uncharacterized LOC284344)
- CES1P1 (carboxylesterase 1 pseudogene 1)
- OR52N1 (olfactory receptor family 52 subfamily N member 1)

Gene set: GT3TKB
